Cell type: Clara cell, Undefined
Species: Homo sapiens
Database: CellMarker 2.0
Cell Ontology: CL:0000158
Papers: A comparative study of the isolation of type II epithelial cells from rat, hamster, pig and human lung tissue. Methods in cell science : an official journal of the Society for In Vitro Biology 2000 (PMID 10733256)
Tissue: Undefined
Condition: normal

Marker genes (1):
- NBT: experiment (PMID 10733256)
